Organism: Homo sapiens
Source: Probes & Drugs

Targets (13):
- HTR1A (5-hydroxytryptamine receptor 1A): inhibitor; biochemical pActivity 8.77
- ADRA2A (adrenoceptor alpha 2A): biochemical pActivity 7.77
- HTR2B (5-hydroxytryptamine receptor 2B): biochemical pActivity 6.78
- ADRA1D (adrenoceptor alpha 1D): biochemical pActivity 8.89
- HTR2C (5-hydroxytryptamine receptor 2C): biochemical pActivity 6.78
- ADRA2C (adrenoceptor alpha 2C): biochemical pActivity 7.77
- ADRA1A (adrenoceptor alpha 1A): biochemical pActivity 8.89
- ADRA1B (adrenoceptor alpha 1B): biochemical pActivity 8.89
- HTR1B (5-hydroxytryptamine receptor 1B): biochemical pActivity 5.54
- ADRA2B (adrenoceptor alpha 2B): biochemical pActivity 7.77
- DRD2 (dopamine receptor D2): inhibitor; biochemical pActivity 8.66
- DRD3 (dopamine receptor D3): inhibitor; biochemical pActivity 8.74
- HTR2A (5-hydroxytryptamine receptor 2A): biochemical pActivity 6.78

Compound: MAZAPERTINE
